Organism: Homo sapiens
Source: TISSUES (Jensen lab), knowledge channel; confidence from 1 to 5
Aspect: BrendaTissueOBO

Genes annotated directly: confidence 4, UniProtKB-RC (73):
- CEP57 (centrosomal protein 57)
- GLG1 (golgi glycoprotein 1)
- TRPV2 (transient receptor potential cation channel subfamily V member 2)
- AXIN2 (axin 2)
- CDK5RAP2 (CDK5 regulatory subunit associated protein 2)
- VPS13B (vacuolar protein sorting 13 homolog B)
- MT-CYB (mitochondrially encoded cytochrome b)
- RFXAP (regulatory factor X associated protein)
- CEP70 (centrosomal protein 70)
- SIGMAR1 (sigma receptor chaperone 1)
- CEP192 (centrosomal protein 192)
- SASS6 (SAS-6 centriolar assembly protein)
- SLF2 (SMC5/6 complex localization factor 2)
- CEP78 (centrosomal protein 78)
- CEP135 (centrosomal protein 135)
- IFNA17 (interferon alpha 17)
- EDRF1 (erythroid differentiation regulatory factor 1)
- LIG1 (DNA ligase 1)
- CROCC (ciliary rootlet coiled-coil, rootletin)
- CEP131 (centrosomal protein 131)
- CEP63 (centrosomal protein 63)
- FANCD2 (FA complementation group D2)
- AHCTF1 (AT-hook containing transcription factor 1)
- SBF1 (SET binding factor 1)
- HAUS2 (HAUS augmin like complex subunit 2)
- RNF41 (ring finger protein 41)
- SSNA1 (SS nuclear autoantigen 1)
- CEP76 (centrosomal protein 76)
- KAT5 (lysine acetyltransferase 5)
- MPHOSPH6 (M-phase phosphoprotein 6)
- GRM3 (glutamate metabotropic receptor 3)
- PLCG2 (phospholipase C gamma 2)
- TSC2 (TSC complex subunit 2)
- MPHOSPH9 (M-phase phosphoprotein 9)
- KIAA0586 (KIAA0586)
- CEP68 (centrosomal protein 68)
- HLA-DRB1 (major histocompatibility complex, class II, DR beta 1)
- CCHCR1 (coiled-coil alpha-helical rod protein 1)
- MPHOSPH8 (M-phase phosphoprotein 8)
- OFD1 (OFD1 centriole and centriolar satellite protein)
- CSF1 (colony stimulating factor 1)
- CHAF1B (chromatin assembly factor 1 subunit B)
- ARHGEF39 (Rho guanine nucleotide exchange factor 39)
- ABCB10 (ATP binding cassette subfamily B member 10)
- SF3B2 (splicing factor 3b subunit 2)
- TSC1 (TSC complex subunit 1)
- CEP164 (centrosomal protein 164)
- FANCA (FA complementation group A)
- GLA (galactosidase alpha)
- CEP290 (centrosomal protein 290)
- ATXN7 (ataxin 7)
- ITGB2 (integrin subunit beta 2)
- PRPS1 (phosphoribosyl pyrophosphate synthetase 1)
- SDCCAG8 (SHH signaling and ciliogenesis regulator SDCCAG8)
- FOXM1 (forkhead box M1)
- CEP72 (centrosomal protein 72)
- CRNKL1 (crooked neck pre-mRNA splicing factor 1)
- TCFL5 (transcription factor like 5)
- RFXANK (regulatory factor X associated ankyrin containing protein)
- PTCRA (pre T cell antigen receptor alpha)
- LILRB1 (leukocyte immunoglobulin like receptor B1)
- RFX5 (regulatory factor X5)
- OAS1 (2'-5'-oligoadenylate synthetase 1)
- ABCB9 (ATP binding cassette subfamily B member 9)
- SLC35A2 (solute carrier family 35 member A2)
- IFNA21 (interferon alpha 21)
- VPS13A (vacuolar protein sorting 13 homolog A)
- CCP110 (centriolar coiled-coil protein 110)
- ALMS1 (ALMS1 centrosome and basal body associated protein)
- PON1 (paraoxonase 1)
- CD44 (CD44 molecule (IN blood group))
- CEP43 (centrosomal protein 43)
- CEP350 (centrosomal protein 350)

Term: lymphoblast
Often referred to as a blast cell. Unlike other usages of the suffix -blast a lymphoblast is a further differentiation of a lymphocyte, T- or B-, occasioned by an antigenic stimulus. The lymphoblast usually develops by enlargement of a lymphocyte, active re-entry to the S phase of the cell cycle, mitogenesis and production of much m-RNA and ribosomes.
Identifier: BTO:0000772
Parent terms: is a lymphocyte
Child terms with annotated genes: T-lymphoblast (4)
